# drd3

Organism: Homo sapiens
Source: Harmonizome dataset GeneRIF Biological Term Annotations
Set type: biological term
Association: gene-biological term associations from literature-supported statements describing functions of genes
Measurement: association by literature curation

dopamine receptor D3. This gene encodes the D3 subtype of the five (D1-D5) dopamine receptors. The activity of the D3 subtype receptor is mediated by G proteins which inhibit adenylyl cyclase. This receptor is localized to the limbic areas of the brain, which are associated with cognitive, emotional, and endocrine functions. Genetic variation in this gene may be associated with susceptibility to hereditary essential tremor 1. Alternative splicing of this gene results in transcript variants encoding different isoforms, although some variants may be subject to nonsense-mediated decay (NMD). [provided by RefSeq, Jul 2008] (NCBI Entrez Gene Database, 1814)

Genes (14):
BDNF, COMT, CYP3A5, DRD1, DRD2, DRD3, DRD4, DRD5, HS1BP3, HTR2C, MTHFR, NOS2, SLC6A3, SLC6A4
